# maps

Organism: Homo sapiens
Source: Harmonizome dataset GeneRIF Biological Term Annotations
Set type: biological term
Association: gene-biological term associations from literature-supported statements describing functions of genes
Measurement: association by literature curation

Genes (113):
ALOX15, ZYX, HGF, C8orf17, PAK1IP1, SCN9A, PVT1, SPD3, SAX1, SLC12A8, OTSC7, TRIM74, SEPTIN14, SH2D1A, SORL1, ESCO2, SLC6A4, PKP2, CTNNAL1, PAPSS1, CFHR5, KCND3, NEU4, TP53, NEWENTRY,
PRSS16, NOTCH3, MIPOL1, BPIFB6, FGFR2, GBA2, ATXN2, DIXDC1, LSP1, ABCG4, FYCO1, TNC, RCBTB1, SERPINE1, COL27A1, PPP1R3F, DFNB33, DCX, HSPB1, SELENOWP1, ADCY1, PRKCG, APP, DFNB40, PRPS1,
SLC8A1, ACAD10, DDX56, MARVELD2, SPRY4, ATOH1, RAB3C, EYA4, CRB2, CRELD2, OCRL, LACRT, CTNND2, ADGRB3, MEF2A, CCR2, BPIFB2, UNC13A, CIITA, TFR2, ANXA13, LRRK2, MRX81, EGLN2, CXCL8,
ANXA11, MAP1S, DFNA54, MGST1, C5AR1, TOMM70, TRPM3, ADORA2A, GPR61, CDSN, INS, NKRF, PRNP, MLH1, ANGPTL5, MEOX1, MAPT, SLC4A11, DYT21, NAA25, FGFRL1, PLCB1, NECTIN1, EFEMP1, RB1,
ABCA13, IMPDH1, CTLA4, AKR7A2, P2RX2, SHPRH, TMEM240, FKRP, HK1, MAPRE2, PAFAH1B1, TRIM73, ABCA12
